Structure: proct
Species: Caenorhabditis elegans
Database: WormBase anatomy annotations
Description: Male proctodeum, union of intestine and vas deferens, contains copulatory spicules
Identifier: WBbt:0004816
Parent terms: is a proctodeal cell

Genes expressed here (1):
- lin-29 (C2H2-type domain-containing protein;Zinc finger transcription factor lin-29): WBPaper00003403
